# urea cycle pathway

Organism: Rattus norvegicus
Source: Rat Genome Database Pathway Ontology annotations
Evidence codes: IDA direct assay; ISO sequence orthology

The series of metabolic reactions, occurring in the liver, by which the ammonia derived from the breakdown of amino acids combines with carbon dioxide to form urea.

Genes annotated directly (6):
- Asl (argininosuccinate lyase): IDA PMID:4062872; ISO from SMPDB
- Cps1 (carbamoyl-phosphate synthase 1): IDA PMID:3680220; IDA PMID:4062872; ISO from SMPDB
- Arg2 (arginase 2): ISO PMID:19764983
- Otc (ornithine transcarbamylase): IDA PMID:3680220; IDA PMID:4062872; ISO from SMPDB
- Ass1 (argininosuccinate synthase 1): IDA PMID:4062872; ISO from SMPDB
- Arg1 (arginase 1): IDA PMID:4062872; ISO from SMPDB

Genes annotated directly: ISO from SMPDB (8):
- Gls2 (glutaminase 2)
- Glud1 (glutamate dehydrogenase 1)
- Got2 (glutamic-oxaloacetic transaminase 2)
- Gpt (glutamic--pyruvic transaminase)
- Slc1a4 (solute carrier family 1 member 4)
- Slc1a5 (solute carrier family 1 member 5)
- Slc25a12 (solute carrier family 25 member 12)
- Slc25a15 (solute carrier family 25 member 15)

Identifier: PW:0000076
Parent terms: is a amino acid metabolic pathway
